Organism: Homo sapiens
Source: miEAA, NPInter mature

microRNAs (8):
hsa-miR-623, hsa-miR-1244, hsa-miR-4264, hsa-miR-335-3p, hsa-miR-141-3p, hsa-miR-188-3p, hsa-miR-548n, hsa-miR-4307

microRNA set: ABCD2
